Structure: embryonic/larval cell body glial cell
Species: Drosophila melanogaster
Database: Alliance of Genome Resources curated wild-type expression
Description: Glial cell located among neuronal cell bodies in the cell body rind of the embryonic/larval central nervous system.
Identifier: FBbt:00001298
Synonyms: embryonic/larval cortex glial cell; larval CBG
Parent terms: is a cell body glial cell; is a embryonic/larval lateral glial cell; part of cell body rind of larval central nervous system
Child terms with annotated genes: larval VNC cell body glial cell (23)

Genes expressed here (12):
- Akap200 (A kinase anchor protein 200): (third instar larval stage, in situ reporter) PMID:25065772; (third instar larval stage, in situ reporter) PMID:29138279
- alphaSnap (alpha Soluble NSF attachment protein): (second instar larval stage, immunohistochemistry) PMID:29138279; (third instar larval stage, immunohistochemistry) PMID:29138279
- eg (eagle): (embryonic stage 16, in situ reporter) PMID:28306125
- loco (locomotion defects): (embryonic stage 16, in situ reporter) PMID:28306125
- myo (myoglianin): (wandering third instar larval stage, RNA in situ) PMID:21685919; (wandering third instar larval stage, in situ reporter) PMID:21685919; 2 more
- naz (nazgul): (embryonic stage 14, immunohistochemistry) PMID:20223758; (embryonic stage 15, immunohistochemistry) PMID:20223758; 5 more
- Nep4 (Neprilysin 4): (embryonic stage 17, immunohistochemistry) PMID:19880729; (embryonic stage 16, immunohistochemistry) PMID:19880729
- nrv2 (nervana 2): (second instar larval stage, in situ reporter) PMID:29138279; (embryonic stage 12, in situ reporter) PMID:29138279; 5 more
- Ntan1 (N-terminal amidohydrolase 1): (embryonic stage 16, in situ reporter) PMID:28306125
- Prosap (prosap): (third instar larval stage, immunohistochemistry) PMID:29074576
- wrapper (wrapper): (embryonic stage 12, in situ reporter) PMID:29138279; (third instar larval stage, in situ reporter) PMID:29138279; 5 more
- zyd (zydeco): (third instar larval stage, immunohistochemistry) PMID:23325253

Further genes annotated to more specific terms (18):
- bnb (bangles and beads)
- CG11902 (uncharacterized protein)
- Dr (Drop)
- Eaat1 (Excitatory amino acid transporter 1)
- eEF1alpha1 (eukaryotic translation elongation factor 1 alpha 1)
- fabp (fatty acid binding protein)
- ftz (fushi tarazu)
- gb (genderblind)
- gcm (glial cells missing)
- Gp150 (Gp150)
- Jhbp1 (Juvenile hormone binding protein 1)
- Nagk (N-acetylglucosamine kinase)
- nebu (nebulosa)
- NimC4 (Nimrod C4)
- nrv1 (nervana 1)
- repo (reversed polarity)
- sli (slit)
- wech (wech)
